# head morphogenesis

Organism: Homo sapiens
Source: Gene Ontology annotations
Aspect: biological process
Evidence codes: IEA electronic annotation; IMP mutant phenotype

The process in which the anatomical structures of the head are generated and organized. The head is the anterior-most division of the body.

Genes annotated directly (4):
- ANKRD11 (ankyrin repeat domain 11): involved in, IEA
- ATP6AP2 (ATPase H+ transporting accessory protein 2): involved in, IMP PMID:20093472
- SSBP3 (single stranded DNA binding protein 3): involved in, IEA
- STRA6 (signaling receptor and transporter of retinol STRA6): involved in, IMP PMID:17273977

Further genes annotated to more specific terms (16):
- CLDN5 (claudin 5)
- CRISPLD1 (cysteine rich secretory protein LCCL domain containing 1)
- CRISPLD2 (cysteine rich secretory protein LCCL domain containing 2)
- EP300 (EP300 lysine acetyltransferase)
- MSX1 (msh homeobox 1)
- MYH3 (myosin heavy chain 3)
- NIPBL (NIPBL cohesin loading factor)
- PRICKLE1 (prickle planar cell polarity protein 1)
- PTPN11 (protein tyrosine phosphatase non-receptor type 11)
- RAB3GAP1 (RAB3 GTPase activating protein catalytic subunit 1)
- RRAS (RAS related)
- SKI (SKI proto-oncogene)
- TBX1 (T-box transcription factor 1)
- TGFB1 (transforming growth factor beta 1)
- TGFB2 (transforming growth factor beta 2)
- TGFB3 (transforming growth factor beta 3)

Identifier: GO:0060323
Parent terms: is a anatomical structure morphogenesis; part of body morphogenesis; part of head development
Child terms with annotated genes: face morphogenesis (18)
